Gene set: PMC9288051-13046 2022 2428 MOESM5 ESM.xlsx-Super Enhancers In T-ALL1-OVERLAP GENES KMT2A
Species: Homo sapiens
Database: Enrichr library Rummagene transcription factors
Study: PMC9288051
Set type: gene sets mined from supplementary tables of open-access papers
Resource: https://rummagene.com/

Genes (102):
CYTH1, ETV6, ELF1, SORL1, LIMS1, SMAP2, IQSEC1, FAM117A, STT3B, ATP2C1, SNX10, SKAP2, MOB3B, NEK7, CDK6, C2CD2, NEK10, TTC39B, SERINC5, EVL, ZFP36L2, USP36, PCNX1, B4GALT6, IRF2BP2,
ANGPT1, VAV3, SKAP1, CHST11, HDC, RIPOR2, MSI2, NCK2, NDST3, PTPN14, FHIT, TNFSF10, ZC3H4, MAP1LC3B2, CLEC2D, BAALC, MIDEAS, TNRC18, GNAQ, SMIM3, MYB, DYRK1A, MCTP2, GALNT2, COTL1,
ARPP21, ANKS1A, CABCOCO1, GNA12, SPTBN1, ELOVL5, FTO, SLC14A2, ZNRF1, RIN3, SGIP1, CD69, MYO7B, HIPK2, AHI1, TBC1D2B, PRKCE, CDKAL1, PPP2R5C, MGLL, IGF2BP2, PSMA6, ARHGAP25, RAB27A, RPTOR,
TPM4, ERG, SV2C, LAT2, PIK3R1, RNF220, IQGAP2, FOXP1, TNFAIP8, CDADC1, MAP1LC3B, VMP1, ZNF445, SOX4, PLCB1, ANKFN1, CD47, PTEN, CELF2, ICAM2, TAOK3, SCUBE1, ST3GAL1, RUNX1, RCBTB2,
ABCC1, RGS9
